Breast_Parker09_412genes_IntrinsicGenes_Perou2000
Homo sapiens, GeneSigDB

Supplementary Table 2- Intrinsic List Perou2000

Tissue: Breast
Study organism: Human
Platform: multiple platforms
Source paper: PMID 19204204, SupplementaryTable21

Genes (382):
ABLIM1, ACADM, ACADSB, ACBD4, ACOX2, ACSL1, ADAM15, ADGRL2, ADH1B, AFDN, AFF3, AGL, AKR1C2, AKR7A2, ALCAM, ALDH1A1, ALDH1A2, ALDH3A2, ANG, ANKRD27, ANKRD50, ANP32E, ANXA1, ANXA9, AOC3,
APOD, AQP1, AQP3, AQP7, ARMC1, ARNT2, ARPC5, ASPN, ATP6V0B, ATP7B, ATP8A1, BCAM, BCL2, BMERB1, BMI1, BMP4, BMP7, BSPRY, BST2, BTG2, BTN3A3, C14orf132, C4B, CA2, CALM1,
CAMK2N1, CAPN3, CAPN6, CAV1, CAV2, CCL14, CCL18, CCND1, CD36, CD79A, CDC42BPA, CDC42EP4, CDH1, CDH3, CDKN1C, CDO1, CEACAM5, CELSR2, CFB, CHGB, CHI3L2, CIB2, CIDEC, CKMT1B, CLDN7,
CLNS1A, CNN1, CNTNAP1, COL11A1, COL17A1, COLEC12, COX6C, CP, CRABP1, CRABP2, CRAT, CRYAB, CTSK, CX3CL1, CXCL1, CYB5A, CYP2A7, CYRIB, DEGS1, DGAT2, DIDO1, DIO1, DMD, DPT, DPYSL2,
DSG2, DST, DUSP14, DUSP4, DUSP6, DYNLL2, E2F5, EBNA1BP2, ECHDC1, ECHDC2, EDNRB, EGFR, EGLN3, ENC1, EPAS1, EPHX2, EPYC, ERBB2, ESR1, ETFA, ETFB, F2RL1, FAAH, FABP3, FABP4,
FABP7, FADD, FADS2, FAH, FAM222B, FASN, FAXDC2, FCGBP, FGFR1, FGFR2, FGG, FHL1, FLOT2, FMO5, FMOD, FN1, FOLR1, FOSB, FOXA1, FZD6, FZD8, GAD1, GALNT3, GATA3, GCAT,
GDAP2, GFRA1, GFUS, GGH, GJB1, GNAS, GOT2, GPD1, GPR160, GPX3, GRB7, GSE1, GSN, GSTA4, GSTM1, GSTM2, GSTM4, GSTT1, GTF2H2, H19, H2BC21, HMGB3, HOXB6, HPN, HSPB8,
ID4, IFI27, IFI6, IFIT1, IFITM1, IGF2, IGFBP2, IGFBP5, IGFBP6, IGLL1, INHBA, INPP4B, IRS1, ISG15, ITGA2, ITGA7, ITGB4, ITM2A, JCHAIN, JPT2, JUP, KCNK1, KDELR3, KIF23, KLF4,
KPNA6, KRT13, KRT17, KRT18P17, KRT5, KRT6A, KRT7, KRT8, KRT8P12, KYNU, LAD1, LAMA3, LAMA5, LAPTM4B, LAPTM5, LBP, LEPROTL1, LIFR, LPL, LRIG1, LSM1, LTF, LYPLA1, LZTS1, MAF,
MAN2C1, MAOA, MAOB, MAP1B, MAPK8IP2, MAST4, MBNL2, MEOX1, MFAP3L, MFAP4, MGLL, MGST1, MMP14, MMP15, MN1, MPHOSPH6, MRAS, MRPS18B, MT1X, MTARC1, MTSS1, MUC1, MUC15, MX1, MYBL2,
MYC, MYCL, MYO18A, MYO6, NAPRT, NAT1, NEBL, NEDD4L, NFIA, NFIX, NLRP2, NPNT, NQO1, NRG1, OCLN, OLFM1, OXCT1, PBX1, PCDHA6, PDE4B, PDK4, PFKFB3, PIK3R1, PIK3R3, PKIB,
PLAAT4, PLAT, PLK2, PLPP3, PLPP5, PNKD, PON3, PPARG, PPFIA1, PPIF, PRAME, PRDX1, PRKAB2, PRKACB, PRLR, PRSS23, PTN, PTPRF, PTPRK, PTPRM, PVALB, PYGM, RAB31, RAB6A, RALGPS2,
RAP1GAP, RBM38, RBP4, REEP5, REPS2, RNF141, RPS23, RSF1, S100A1, S100A8, S100P, SCD, SCUBE2, SDC2, SELENBP1, SEMA3C, SERPINA3, SHC2, SIAH2, SLC39A6, SLC40A1, SLC5A6, SLC9A7, SLFN5, SLPI,
SMARCE1, SMOC2, SNED1, SOX9, SP110, SPINT2, SPTSSA, SQLE, STARD3, STAT1, STAT4, STC1, SYT17, TAP1, TCEA3, TFAP2B, TFAP2C, TFF1, TFF3, TFRC, TGFB2, TGFBR2, THRB, TIMP3, TM4SF1,
TMEM65, TMSB10, TMT1A, TNC, TNNI2, TNS1, TOB1, TPD52, TPM1, TRAF4, TRIM29, TRPS1, TRPV6, TSC22D1, TSHZ2, TSPAN7, TUSC3, TXNIP, USP32, VAV3, VWF, WASF3, WFDC2, WNT5A, WWP2,
XBP1, XPO4, YWHAZ, ZEB2, ZHX1, ZNF217, ZNFX1
